GO term: cyclic purine nucleotide metabolic process
Species: Mus musculus
Database: Gene Ontology annotations
Description: The chemical reactions and pathways involving a cyclic nucleotide, a nucleotide in which the phosphate group is in diester linkage to two positions on the sugar residue and the base is a purine.
Identifier: GO:0052652
Synonyms: cyclic purine nucleotide metabolism
Parent terms: is a purine nucleotide metabolic process; is a cyclic nucleotide metabolic process
Child terms with annotated genes: cAMP metabolic process (31); cGMP metabolic process (28)
Aspect: biological process
Evidence codes: IEA electronic annotation; ISO sequence orthology; ISS sequence or structural similarity

Genes annotated directly (2):
- Pde2a (phosphodiesterase 2A, cGMP-stimulated): involved in, IEA
- Ampd2 (adenosine monophosphate deaminase 2): involved in, ISS; IEA; ISO

Further genes annotated to more specific terms (56):
Adcy1, Adcy10, Adcy2, Adcy3, Adcy4, Adcy5, Adcy6, Adcy7, Adcy8, Adcy9, Adcyap1, Adcyap1r1, Adnp, Atp2b2, Cacnb4, Cartpt, Ednrb, Epha2, Gnat1, Guca2b, Gucy1a1, Gucy1a2, Gucy1b1, Gucy1b2, Gucy2c,
Gucy2d, Gucy2e, Gucy2f, Gucy2g, Hrh3, Nppa, Nppb, Nppc, Npr1, Npr2, Npr3, Ntsr1, Ostn, Pde10a, Pde1a, Pde4a, Pde4b, Pde4c, Pde4d, Pde5a, Pde7a, Pde7b, Pde8a, Pde8b, Pde9a,
Ptger2, Ptger3, Ptger4, Pth2, Rora, Rundc3a
